# acatalasia

Organism: Xenopus laevis
Source: Alliance of Genome Resources disease annotations
Evidence codes: IEA electronic annotation

A peroxisomal disease characterized by loss of catalase activity in erythrocytes that has material basis in homozygous mutation in the CAT gene on chromosome 11p13.

Associated genes (5):
- cat.2.L (catalase, gene 2 L homeolog): implicated via orthology, IEA based on CAT (Hsa)
- cat.2.S (catalase, gene 2 S homeolog): implicated via orthology, IEA based on CAT (Hsa)
- cat.3.L (catalase, gene 3 L homeolog): implicated via orthology, IEA based on CAT (Hsa)
- cat.3.S (catalase, gene 3 S homeolog): implicated via orthology, IEA based on CAT (Hsa)
- cat.L (catalase, gene 1 L homeolog): implicated via orthology, IEA based on CAT (Hsa)

Identifier: DOID:2582
Synonyms: acatalasemia; Acatalasemia Japanese Type; Acatalasemia Swiss Type; Catalase Deficiencies; Catalase Deficiency; CAT-RELATED CONDITION
Parent terms: is a peroxisomal disease
